Organism: Macaca mulatta
Source: Gene Ontology annotations
Aspect: biological process
Evidence codes: IBA biological aspect of ancestor; IEA electronic annotation; ISS sequence or structural similarity

Genes annotated directly (2):
- KISS1 (KiSS-1 metastasis suppressor): involved in, ISS
- CARTPT (CART prepropeptide): involved in, IEA; IBA

Genes annotated directly: involved in, IEA (4):
- CALCA (calcitonin related polypeptide alpha)
- TMEM119 (transmembrane protein 119)
- KISS1R (KISS1 receptor)
- DUSP18 (dual specificity phosphatase 18)

Genes annotated directly: involved in, IBA (4):
GPR137, GPR137B, INPP5D, UBASH3B

GO term: negative regulation of bone resorption
Any process that stops, prevents, or reduces the frequency, rate or extent of bone resorption.
Identifier: GO:0045779
Synonyms: down regulation of bone resorption; down-regulation of bone resorption; downregulation of bone resorption
Parent terms: is a regulation of bone resorption; is a negative regulation of bone remodeling
Regulates: negatively regulates bone resorption
